Transcription factor: ZNF425 (zinc finger protein 425)
Species: Homo sapiens
Database: TransmiR v3, ChIP-seq

Level 1: binding at a predicted promoter (1):
hsa-mir-12136
